Organism: Caenorhabditis elegans
Source: Gene Ontology annotations
Aspect: molecular function
Evidence codes: IDA direct assay

Genes annotated directly (1):
- prmt-1 (Protein arginine N-methyltransferase 1): enables, IDA PMID:21531333

Further genes annotated to more specific terms (4):
- set-1 (Histone-lysine N-methyltransferase set-1;SET domain-containing protein)
- prmt-5 (Protein arginine N-methyltransferase 5)
- set-4 (Histone-lysine N-methyltransferase Suv4-20)
- set-29 (SET domain-containing protein)

GO term: histone H4 methyltransferase activity
Catalysis of the reaction: Catalysis of the reaction: S-adenosyl-L-methionine + a histone H4 = S-adenosyl-L-homocysteine + a methylated histone H4. Histone methylation generally occurs on either an arginine or a lysine residue.
Identifier: GO:0140939
Synonyms: histone H4 methylase activity; histone H4 methylation
Parent terms: is a histone methyltransferase activity
Child terms with annotated genes: histone H4K20 methyltransferase activity (3); histone H4R3 methyltransferase activity (1)
